oxylipin biosynthetic process
Pseudomonas aeruginosa PAO1, Gene Ontology annotations

The chemical reactions and pathways resulting in the formation of any oxylipin, any of a group of biologically active compounds formed by oxidative metabolism of polyunsaturated fatty acids.

Identifier: GO:0031408
Synonyms: oxylipin anabolism; oxylipin biosynthesis; oxylipin formation; oxylipin synthesis
Parent terms: is a oxylipin metabolic process; is a carboxylic acid biosynthetic process
Aspect: biological process
Evidence codes: IBA biological aspect of ancestor; IMP mutant phenotype

Genes annotated directly (4):
- PA1941 (hypothetical protein): involved in, IBA
- PA2078 (hypothetical protein): involved in, IMP PMID:24980978; IBA
- PA2077 (hypothetical protein): involved in, IMP PMID:24980978; IBA
- PA0007 (hypothetical protein): involved in, IBA
